Compound: neolymphostin A
Species: Homo sapiens
Database: Probes & Drugs

Targets (6):
- LCK (LCK proto-oncogene, Src family tyrosine kinase): inhibitor; biochemical pActivity 5.34
- MTOR (mechanistic target of rapamycin kinase): inhibitor; biochemical pActivity 8.0
- PIK3CA (phosphatidylinositol-4,5-bisphosphate 3-kinase catalytic subunit alpha): inhibitor; covalent; biochemical pActivity 9.06
- PIK3CB (phosphatidylinositol-4,5-bisphosphate 3-kinase catalytic subunit beta): inhibitor; biochemical pActivity 8.24
- PIK3CD (phosphatidylinositol-4,5-bisphosphate 3-kinase catalytic subunit delta): inhibitor; biochemical pActivity 8.31
- PIK3CG (phosphatidylinositol-4,5-bisphosphate 3-kinase catalytic subunit gamma): inhibitor; biochemical pActivity 8.46
